Organism: Homo sapiens
Source: DisGeNET, all sources
Class: Disease or Syndrome

Score 0.3 or more (6):
COPA, IL17A, ZFP36, CD69, COL2A1, HP

Score 0.1 to 0.3 (135):
- CNR2 (cannabinoid receptor 2)
- HLA-B (major histocompatibility complex, class I, B)
- HLA-DRB1 (major histocompatibility complex, class II, DR beta 1)
- IL10 (interleukin 10)
- MEFV (MEFV innate immunity regulator, pyrin)
- MMP2 (matrix metallopeptidase 2)
- TLR4 (toll like receptor 4)
- NLRP3 (NLR family pyrin domain containing 3)
- NOD2 (nucleotide binding oligomerization domain containing 2)
- TNFRSF1A (TNF receptor superfamily member 1A)
- PTPN22 (protein tyrosine phosphatase non-receptor type 22)
- CTLA4 (cytotoxic T-lymphocyte associated protein 4)
- BTK (Bruton tyrosine kinase)
- CCR6 (C-C motif chemokine receptor 6)
- PRG4 (proteoglycan 4)
- IL23R (interleukin 23 receptor)
- CCN2 (cellular communication network factor 2)
- FCGR2A (Fc gamma receptor IIa)
- HLA-C (major histocompatibility complex, class I, C)
- MMP14 (matrix metallopeptidase 14)
- SPP1 (secreted phosphoprotein 1)
- STAT4 (signal transducer and activator of transcription 4)
- WAS (WASP actin nucleation promoting factor)
- IFIH1 (interferon induced with helicase C domain 1)
- FAS (Fas cell surface death receptor)
- ASAH1 (N-acylsphingosine amidohydrolase 1)
- LRBA (LPS responsive beige-like anchor protein)
- CCR1 (C-C motif chemokine receptor 1)
- HGD (homogentisate 1,2-dioxygenase)
- HNF4A (hepatocyte nuclear factor 4 alpha)
- IRAK1 (interleukin 1 receptor associated kinase 1)
- IRF5 (interferon regulatory factor 5)
- RAG2 (recombination activating 2)
- TCF3 (transcription factor 3)
- BLNK (B cell linker)
- NLRC4 (NLR family CARD domain containing 4)
- ADAR (adenosine deaminase RNA specific)
- AGA (aspartylglucosaminidase)
- FASLG (Fas ligand)
- ARVCF (ARVCF delta catenin family member)
- ATP7B (ATPase copper transporting beta)
- C1QA (complement C1q A chain)
- C1R (complement C1r)
- C4A (complement C4A (Chido/Rodgers blood group))
- CASP10 (caspase 10)
- CAV1 (caveolin 1)
- CD79A (CD79a molecule)
- CD79B (CD79b molecule)
- COL4A1 (collagen type IV alpha 1 chain)
- COL4A2 (collagen type IV alpha 2 chain)
- COMT (catechol-O-methyltransferase)
- CPT2 (carnitine palmitoyltransferase 2)
- CRP (C-reactive protein)
- DNASE1 (deoxyribonuclease 1)
- DNASE1L3 (deoxyribonuclease 1L3)
- FCGR2B (Fc gamma receptor IIb)
- GJB2 (gap junction protein beta 2)
- GLA (galactosidase alpha)
- GP1BB (glycoprotein Ib platelet subunit beta)
- GPI (glucose-6-phosphate isomerase)
- HOXD10 (homeobox D10)
- HPGD (15-hydroxyprostaglandin dehydrogenase)
- CFI (complement factor I)
- IFNG (interferon gamma)
- IGHM (immunoglobulin heavy constant mu)
- IGLL1 (immunoglobulin lambda like polypeptide 1)
- IL1A (interleukin 1 alpha)
- IL1B (interleukin 1 beta)
- IL1RN (interleukin 1 receptor antagonist)
- IL4 (interleukin 4)
- IL6 (interleukin 6)
- CXCL8 (C-X-C motif chemokine ligand 8)
- IL12A (interleukin 12A)
- IL12B (interleukin 12B)
- IL18 (interleukin 18)
- LBR (lamin B receptor)
- MMP9 (matrix metallopeptidase 9)
- MMP13 (matrix metallopeptidase 13)
- MT-CO2 (mitochondrially encoded cytochrome c oxidase II)
- MVK (mevalonate kinase)
- OCRL (OCRL inositol polyphosphate-5-phosphatase)
- PIK3R1 (phosphoinositide-3-kinase regulatory subunit 1)
- PRKCD (protein kinase C delta)
- PRTN3 (proteinase 3)
- PSMB4 (proteasome 20S subunit beta 4)
- PSMB9 (proteasome 20S subunit beta 9)
- PTGS2 (prostaglandin-endoperoxide synthase 2)
- RAG1 (recombination activating 1)
- RPS19 (ribosomal protein S19)
- RREB1 (ras responsive element binding protein 1)
- CCL2 (C-C motif chemokine ligand 2)
- SLCO2A1 (solute carrier organic anion transporter family member 2A1)
- STAT3 (signal transducer and activator of transcription 3)
- TBX1 (T-box transcription factor 1)
- HNF1B (HNF1 homeobox B)
- MLX (MAX dimerization protein MLX)
- TF (transferrin)
- TFR2 (transferrin receptor 2)
- TNF (tumor necrosis factor)
- HIRA (histone cell cycle regulator)
- UFD1 (ubiquitin recognition factor in ER associated degradation 1)
- VEGFA (vascular endothelial growth factor A)
- WIPF1 (WAS/WASL interacting protein family member 1)
- KLRC4 (killer cell lectin like receptor C4)
- TNFSF11 (TNF superfamily member 11)
- PSTPIP1 (proline-serine-threonine phosphatase interacting protein 1)
- SEC24C (SEC24 homolog C, COPII component)
- RASGRP1 (RAS guanyl releasing protein 1)
- RNASEH2A (ribonuclease H2 subunit A)
- GJB6 (gap junction protein beta 6)
- TREX1 (three prime repair exonuclease 1)
- LEMD3 (LEM domain containing 3)
- ASF1A (anti-silencing function 1A histone chaperone)
- SAMHD1 (SAM and HD domain containing deoxynucleoside triphosphate triphosphohydrolase 1)
- SH3KBP1 (SH3 domain containing kinase binding protein 1)
- FOXP3 (forkhead box P3)
- IL23A (interleukin 23 subunit alpha)
- ERAP1 (endoplasmic reticulum aminopeptidase 1)
- ADA2 (adenosine deaminase 2)
- LRRC8A (leucine rich repeat containing 8 VRAC subunit A)
- NCOA5 (nuclear receptor coactivator 5)
- ABCG5 (ATP binding cassette subfamily G member 5)
- ABCG8 (ATP binding cassette subfamily G member 8)
- RNASEH2B (ribonuclease H2 subunit B)
- MYH14 (myosin heavy chain 14)
- RNASEH2C (ribonuclease H2 subunit C)
- NLRP12 (NLR family pyrin domain containing 12)
- RBM45 (RNA binding motif protein 45)
- HJV (hemojuvelin BMP co-receptor)
- RNF168 (ring finger protein 168)
- JMJD1C (jumonji domain containing 1C)
- UBAC2 (UBA domain containing 2)
- NCF1 (neutrophil cytosolic factor 1)
- IL12A-AS1 (IL12A antisense RNA 1)
- MTCO2P12 (MT-CO2 pseudogene 12)

Score below 0.1, mostly text-mined (930):
MMP3, TNFRSF1B, TNFSF13B, IL22, CCR5, GRN, HSPD1, MAPK1, VIP, CRYGD, MAPK14, IL2, JAK2, MIR146A, MIR155, AHR, ALB, C5AR1, COMP, CRK, CSF2, CYBB, HOXC6, IL2RA, CXCL10,
ITGAM, NFKB1, SERPINA1, PIK3CG, CXCL12, TRBV20OR9-2, TEK, TLR2, AIMP2, GRAP2, PTGES, AHSA1, SIRT1, RNF19A, POLDIP2, IL34, CCR2, ACAN, CDH11, CRH, CTSK, ESR1, F2RL1, FGF2, FN1,
HFE, IFNA1, IFNA13, ISG20, MBL2, MMP1, GNE, NOS2, TNFRSF11B, OSM, PDCD1, TP53, ZAP70, NR1I2, TNFSF15, DKK1, PADI4, HSPA14, MYDGF, ADAMTS12, ACR, ALOX5, ANGPT1, BCL2, C5,
CD28, CD40, LTB4R, HLA-DQA1, HMGB1, ICAM1, IGF1, CCN1, IL9, LEP, LGALS1, LGALS3, MIF, MTX1, NR4A2, PGF, PIK3CA, PIK3CB, PIK3CD, PLA2G1B, PLG, S100A8, CCL5, TGFB1, THBD,
TLR3, TM7SF2, CXCR4, IL32, ADIPOQ, FSTL1, ADAMTS7, SMUG1, IL17B, CD274, IL17D, TREM1, SLC52A1, IL38, TSLP, CTHRC1, IL27, ACTB, AKT1, ALOX15, ANGPT2, B2M, BDNF, BMP2, TSPO,
VPS51, CD40LG, CD44, CSF1, CTSS, DECR1, S1PR1, EGFR, ELANE, ENO1, FCGR3A, FOXO3, GLB1, NR3C1, HMOX1, HSD11B1, HSPA4, HSPA5, IFNB1, IL6R, CXCR2, IL15, ITGB2, KLKB1, LIF,
LYZ, MAP3K5, MMP17, MPO, NFATC1, NGF, SERPINE1, PLA2G2A, PLA2G4A, POMC, PPARG, MAPK8, PRL, PTEN, PTGS1, RELA, SAA1, CCL3, SYT1, ADAM17, TIMP1, TRAF6, TRPV1, KHSRP, AOC3,
TNFSF10, CCN6, SPHK1, SOCS3, CXCR6, NFAT5, RIPK3, PRDX5, ACAD8, IL20, TLR7, TLR9, ANKH, MRAP, ACKR3, CD248, IL21, GORASP1, WNK1, AGBL2, IL33, ADA, ADRA1A, ADRA2B, AGER,
ANK1, ARG1, AXL, BRAF, BRS3, BSG, C3, CALCA, CAT, KRIT1, CD14, MS4A1, CD38, CD74, CTSC, CHI3L1, CHRM3, COL1A2, COX8A, CPOX, CR2, CSF3, CTNNB1, CTSB, DHODH,
DPP4, ATN1, TSC22D3, EDNRA, EPHB2, ESR2, FAP, FCGR3B, FOXM1, FLT3LG, FOS, FPR2, FRZB, GAS6, GATA3, GPR42, GZMA, HLA-A, HLA-DQB1, HLA-DRB3, NR4A1, HPX, TNC, IL3, IL7,
IL11, IL13, ITGA2, KDR, KIR3DL1, KNG1, KRTAP5-9, LGALS9, LOX, SMAD7, CD46, KITLG, CIITA, CXCL9, MMP10, MOG, MT-CO1, MTHFR, OPRM1, P2RX7, PAH, PF4, ABCB1, PRKCA, PROS1,
MASP1, HTRA1, PTX3, RAC1, MOK, RARRES2, S100A1, S100A9, S100B, SAA2, SH3BP2, SLC11A1, SOAT1, TRIM21, SSTR4, TAC1, MAP3K7, CNTN2, TBCA, TIMP3, TLR5, TNFAIP3, TNFAIP6, NR2C2, TNFRSF4,
TYRO3, VCAM1, VDR, VIL1, VIM, WNT5A, TAM, PLA2G10, RIPK1, TNFSF13, TNFRSF14, RIPK2, TNFRSF11A, PDCD5, LPAR2, MSC, ASIC3, COX5A, ABCG2, ADAMTS4, NAMPT, KLF2, NOD1, PDPN, CYSLTR1,
BTG3, ADAMTS5, PADI2, VSIG4, SH3BP4, IL17RA, C5AR2, SOST, DCXR, TRPV2, SIRT6, KRT20, BANK1, RNPC3, LTB4R2, SUCNR1, RETN, SPHK2, HRH4, GPSM3, IL25, RHBDF2, STEAP4, COL18A1, ORAI1,
MACIR, DBA2, HT, NCR3, MIR29A, MIR34A, TRAP, LINC02605, A1BG, A2M, ABCF1, ACACA, ACLY, ACP5, ACP3, ADAM10, ADORA1, ADORA2A, GRK2, GRK3, JAG1, AGT, AMELX, ANG, AOC2,
APC, APOA1, APOB, APOE, AQP1, AQP4, AR, ARG2, BMAL1, ARRB1, ARRB2, ART1, ASS1, ATF3, ATP4A, BCKDHA, BCL2A1, CFB, CXCR5, BMI1, BMP6, BTF3P11, C4B, C6, C7,
CA9, CALCR, CALM1, CALM2, CALM3, CALR, CAMP, CAPG, CASP1, CASP8, RUNX2, CD22, CD27, CD80, ENTPD1, CD59, ADGRE5, CDA, CDC25B, CDC42, CDK9, CDKN1A, CDKN2A, CEBPB, CECR,
CHI3L2, CISH, CLTC, CMD1B, CCR7, ACKR2, CMKLR1, CNN2, CNTN1, COL1A1, CORT, CPB1, CRYAB, CSF1R, CSF3R, CTSL, CUX1, CYP2B6, CD55, ACE, DES, DMP1, DYNC1H1, DNMT1, DNMT3B,
DRD2, DUSP7, DVL2, LPAR1, S1PR3, PHC1, EFNB2, EMD, EREG, ERG, ESRRB, ETS1, F2R, F2RL2, F3, FAAH, PTK2B, FAT1, FCER1G, FCGR1A, FCGRT, FCN1, FGF1, FGFR1, FGFR3,
FGG, FHL2, FOXO1, FOLH1, FOSB, FOSL2, MTOR, FUT1, ACKR1, GABPA, GCH1, GCY, MSTN, GEM, GFER, GH1, GHSR, CBLIF, GJA1, GJA8, GOLGA4, CCR10, CXCR3, MCHR1, GPER1,
CXCL1, CXCL2, GRP, GSN, GTS, GUSB, GYS1, HAS1, HCLS1, HGF, HIF1A, HIP1, HK1, HLA-DOA, HLA-DPB1, HLA-DRB4, HLA-G, HPRT1, HSD11B2, HSP90AA1, DNAJB1, IFNAR1, IGF1R, IGFBP3, IGFBP5,
IGH, IK, IKBKB, IL1R1, IL2RB, IL6ST, IL7R, CXCR1, IL10RA, IDO1, INSR, IRF1, ITGAE, ITGAL, ITGAX, JAK1, JUN, JUNB, JUND, KLRC2, LAG3, LAIR1, RPSA, LIFR, LTA,
LTB, MAZ, MC4R, MCAM, MDK, MDM4, MECP2, FOXO4, MME, MMP8, MMP12, MPP1, MRC1, MSI1, RNR2, MUC1, MUC3A, MUC5AC, MYC, GADD45B, NCF2, NEDD9, NELL1, NFE2L2, NFIL3,
NFKBIA, NFKBIL1, NHS, NOS1, NOTCH1, NOTCH2, NPPA, NRAS, NRGN, NT5E, ODC1, OLR1, P2RX3, P4HB, PAEP, ENPP1, ENPP2, PECAM1, SERPINF1, SERPINA4, PIP, PLAU, PLD1, PLTP, POU2AF1,
PPARD, PPBP, PPM1A, PPP1R1A, PPP3CA, SRGN, PRKCB, PRKCH, PRKD1, MAPK9, MAP2K3, MAP2K6, MAP2K7, PROC, PSMD7, PSMD12, PTHLH, PTH1R, PTPN11, PTPRJ, RDX, REL, RELB, RGS1, RORA,
RPL23A, S100A7, S100A12, SAA3P, SCN10A, CCL7, CCL8, CCL17, CCL21, CXCL6, CX3CL1, SDC4, SELL, SETMAR, SFRP1, SFTPD, SLC4A1, SLC22A2, SLC22A4, SLN, FSCN1, SOD1, SOD2, SOD3, SPR,
SPRR2A, STAT1, STAT6, SYK, TAP2, TAT, TBP, TBX5, TBX3, TRA, TRB, TGFB2, TGFBR1, TGM2, TH, THBS1, TIA1, TIE1, TIMP2, TIMP4, TLR1, TNP1, CRISP2, TRAF1, TRAF2,
HSP90B2P, TRPC5, TWIST1, TNFSF4, TXN, UBE2D3, UQCRFS1, VIPR2, VWF, YY1, YWHAZ, ZNF7, IL1R2, DEK, LST1, ARHGEF5, SLC25A16, FOSL1, GDF5, UBL4A, FZD4, H2AC18, H2AC20, PLA2G6, NR0B2,
CUL4B, PIK3R3, PIR, TP63, MARCO, HYAL2, TNFRSF25, TNFSF14, TNFRSF6B, TNFRSF10A, IQGAP1, ST3GAL5, SQSTM1, TIMELESS, WASF1, TRPA1, CCRL2, PSTPIP2, PIGQ, SLC16A4, SLC16A3, ARHGEF2, CD83, KLF4, ITGBL1,
AIM2, ADAMTS3, PRDX6, KEAP1, ELMO1, SH2D3C, SH2D3A, ENAM, LRPPRC, WASF2, GDF11, RASGRP2, RABEPK, SPRY2, LANCL1, TNIP1, YAP1, TMEM147, MERTK, SEMA4D, BATF, ANP32B, PROCR, CXCL13, TRIM3,
IVNS1ABP, TXNIP, TUBGCP2, MALT1, RALBP1, EBNA1BP2, CNTRL, RCAN3, CD160, CDC42EP1, PSIP1, WIF1, POLG2, DCTN3, CHP1, CD300A, PHB2, NLRP1, CARD8, SIRT2, WDFY3, SMG1, RHOBTB2, ICOSLG, SATB2,
BRD4, CABIN1, LPAR3, CLEC5A, PANX1, SUMF2, CLEC4E, ERAL1, AATF, HAVCR1, SIGLEC7, BBC3, IL37, SIGLEC9, IL17C, HPGDS, TRBV16, TRBV7-9, TRBC1, PYCARD, TBK1, ICOS, IL19, SLC40A1, ADGRE2,
CD209, EHD2, IL21R, ANGPTL4, PLEKHO1, GP6, TLR8, TNFRSF12A, UBASH3A, CYTL1, EGLN1, IL17RD, GPATCH2, ADI1, LGR4, STAB2, PARD3, CCL28, MEPE, SLC12A9, SLURP1, SEMA6A, CADM3, MUC3B, CXCL16,
LGR6, NIF3L1, SRR, CRLF2, SEMA4A, CLEC7A, CDCP1, SLC52A2, CAMKMT, CCDC134, WDR26, NDEL1, TXNDC5, FCRL4, GPR101, JAM3, SYVN1, SPZ1, TMEM60, WNT3A, GADD45GIP1, DNER, EGLN2, EGLN3, PRRT2,
C1QTNF3, C1QTNF6, FBXO32, LRG1, MRGPRX3, MRGPRX4, TAGAP, OSCAR, SLCO6A1, GPR151, MUC17, SIRPA, OR2AG1, LACC1, PWAR1, PTPRVP, COMMD1, PLB1, GPBAR1, BTLA, CMC1, SPAAR, SLC5A12, CLEC12A, OXER1,
IDO2, PSORS1C1, DNAJB1P1, MLKL, UNC13D, PRSS55, UCMA, GPRC6A, SPESP1, ZBTB38, NPNT, MRGPRX1, COPD, IFNL1, NEAT1, ARMH1, AGBL3, CPP, IRGM, H3P44, LINC01193, PADI6, GSTK1, MALAT1, ILDR2,
CLEC2A, RTL1, MIRLET7B, MIR106B, MIR107, MIR10A, MIR140, MIR142, MIR143, MIR145, MIR147A, MIR149, MIR182, MIR196A2, MIR20A, MIR223, MIR27A, MIR29B2, MIR93, MIR17HG, VN1R17P, GPR166P, MIR148B, MIR337, LYPD8,
H2AC19, TSL, RAB4B-EGLN2, PERCC1, H3P28

Disease: Arthritis
UMLS: C0003864
